RBPJ (recombination signal binding protein for immunoglobulin kappa J region) (part 1 of 4)
Homo sapiens, TFLink, small- and large-scale evidence

Targets (14289):
A2M A3GALT2 AAAS AACS AADACL3 AADAT AAGAB AAK1 AAMDC AAMP AANAT AAR2 AARD AARS1 AARS2 AARSD1 AASDH AASDHPPT AASS AATF ABAT ABCA1 ABCA2 ABCA3 ABCA4
ABCA5 ABCA6 ABCA7 ABCB10 ABCB4 ABCB6 ABCB7 ABCB8 ABCB9 ABCC10 ABCC11 ABCC12 ABCC2 ABCC3 ABCC4 ABCC5 ABCC6 ABCC8 ABCD1 ABCD2 ABCD3 ABCD4 ABCE1 ABCF1 ABCF2
ABCF3 ABCG1 ABCG2 ABCG4 ABHD10 ABHD11 ABHD12 ABHD13 ABHD14A ABHD14A-ACY1 ABHD14B ABHD15 ABHD16A ABHD17A ABHD17B ABHD17C ABHD18 ABHD2 ABHD3 ABHD4 ABHD5 ABHD6 ABHD8 ABI1 ABI2
ABI3 ABI3BP ABITRAM ABL1 ABL2 ABLIM1 ABLIM2 ABLIM3 ABR ABRA ABRACL ABRAXAS1 ABRAXAS2 ABT1 ABTB1 ABTB3 ACAA1 ACAA2 ACACA ACACB ACAD10 ACAD11 ACAD8 ACAD9 ACADL
ACADM ACADS ACADSB ACADVL ACAP1 ACAP2 ACAP3 ACAT1 ACAT2 ACBD3 ACBD4 ACBD5 ACBD6 ACBD7 ACCS ACD ACE2 ACER1 ACER2 ACHE ACIN1 ACKR2 ACKR3 ACKR4 ACLY
ACO1 ACO2 ACOT11 ACOT13 ACOT2 ACOT6 ACOT7 ACOT8 ACOT9 ACOX1 ACOX2 ACOX3 ACOXL ACP1 ACP2 ACP3 ACP5 ACP6 ACP7 ACRBP ACSBG1 ACSBG2 ACSF2 ACSF3 ACSL1
ACSL3 ACSL4 ACSL5 ACSL6 ACSM1 ACSM3 ACSS1 ACSS2 ACSS3 ACTA1 ACTA2 ACTB ACTG1 ACTL6A ACTL6B ACTMAP ACTN1 ACTN3 ACTN4 ACTR10 ACTR1A ACTR1B ACTR2 ACTR3 ACTR3B
ACTR3C ACTR5 ACTR6 ACTR8 ACTRT3 ACVR1 ACVR1B ACVR1C ACVR2A ACVR2B ACY1 ACY3 ACYP1 ACYP2 ADA ADA2 ADAM10 ADAM11 ADAM12 ADAM15 ADAM17 ADAM18 ADAM19 ADAM2 ADAM22
ADAM23 ADAM32 ADAM8 ADAM9 ADAMTS1 ADAMTS10 ADAMTS13 ADAMTS15 ADAMTS17 ADAMTS18 ADAMTS19 ADAMTS3 ADAMTS5 ADAMTS6 ADAMTSL4 ADAMTSL5 ADAP1 ADAP2 ADAR ADARB1 ADARB2 ADAT1 ADAT2 ADAT3 ADCK1
ADCK2 ADCK5 ADCY1 ADCY3 ADCY4 ADCY5 ADCY6 ADCY7 ADCY8 ADCY9 ADD1 ADD3 ADGB ADGRA1 ADGRA3 ADGRB2 ADGRB3 ADGRD1 ADGRD2 ADGRE2 ADGRE3 ADGRE5 ADGRF1 ADGRF2P ADGRF3
ADGRG1 ADGRG3 ADGRG6 ADGRG7 ADGRL1 ADGRL2 ADGRL3 ADGRV1 ADH5 ADHFE1 ADI1 ADIG ADIPOR1 ADIPOR2 ADIRF ADISSP ADK ADM ADM2 ADM5 ADNP ADNP2 ADO ADORA1 ADORA2A
ADORA2B ADPGK ADPRH ADPRHL1 ADPRM ADPRS ADRA1D ADRA2A ADRA2B ADRA2C ADRM1 ADSL ADSS1 ADSS2 AEBP2 AEN AFAP1 AFAP1L1 AFDN AFF1 AFF2 AFF3 AFF4 AFG1L AFG2A
AFG2B AFG3L2 AFMID AFTPH AGA AGAP1 AGAP3 AGBL2 AGBL3 AGBL5 AGFG1 AGFG2 AGGF1 AGK AGL AGMAT AGMO AGO1 AGO2 AGO3 AGO4 AGPAT1 AGPAT2 AGPAT3 AGPAT4
AGPAT5 AGPS AGRN AGT AGTPBP1 AGTR1 AGTRAP AGXT AHCTF1 AHCY AHCYL1 AHCYL2 AHI1 AHNAK AHNAK2 AHRR AHSA1 AHSA2P AHSG AICDA AIDA AIF1L AIFM1 AIFM2 AIG1
AIM2 AIMP1 AIMP2 AIP AIPL1 AIRIM AJAP1 AJM1 AJUBA AK1 AK2 AK3 AK4 AK5 AK6 AK7 AK9 AKAIN1 AKAP1 AKAP10 AKAP11 AKAP13 AKAP17A AKAP19 AKAP3
AKAP6 AKAP7 AKAP8 AKAP8L AKAP9 AKIP1 AKIRIN1 AKIRIN2 AKNA AKR1A1 AKR1B1 AKR1B15 AKR1C1 AKR1D1 AKR1E2 AKR7A2 AKT1 AKT1S1 AKT2 AKT3 AKTIP ALAD ALAS1 ALCAM ALDH16A1
ALDH18A1 ALDH1A1 ALDH1A2 ALDH1A3 ALDH1B1 ALDH1L1 ALDH1L2 ALDH2 ALDH3A1 ALDH3A2 ALDH3B1 ALDH3B2 ALDH4A1 ALDH5A1 ALDH6A1 ALDH7A1 ALDH9A1 ALDOA ALDOC ALG1 ALG10 ALG10B ALG11 ALG12 ALG13
ALG14 ALG1L2 ALG2 ALG3 ALG5 ALG6 ALG8 ALG9 ALK ALKAL1 ALKAL2 ALKBH1 ALKBH2 ALKBH3 ALKBH4 ALKBH5 ALKBH6 ALKBH7 ALKBH8 ALLC ALMS1 ALOX12B ALOX15 ALOX5AP ALOXE3
ALPK1 ALPK2 ALPL ALS2 ALYREF AMACR AMBP AMBRA1 AMD1 AMDHD1 AMDHD2 AMER1 AMFR AMHR2 AMIGO3 AMMECR1 AMMECR1L AMN1 AMOT AMOTL1 AMOTL2 AMPD2 AMPD3 AMPH AMY2B
AMZ1 AMZ2 ANAPC1 ANAPC10 ANAPC11 ANAPC13 ANAPC15 ANAPC16 ANAPC2 ANAPC4 ANAPC5 ANAPC7 ANG ANGEL1 ANGEL2 ANGPTL1 ANGPTL2 ANGPTL4 ANGPTL6 ANGPTL8 ANK1 ANK2 ANK3 ANKAR ANKDD1A
ANKEF1 ANKFN1 ANKFY1 ANKH ANKHD1 ANKHD1-EIF4EBP3 ANKIB1 ANKLE1 ANKLE2 ANKMY1 ANKMY2 ANKRA2 ANKRD1 ANKRD10 ANKRD11 ANKRD12 ANKRD13A ANKRD13B ANKRD13C ANKRD13C-DT ANKRD13D ANKRD16 ANKRD17 ANKRD18A ANKRD18B
ANKRD20A3P ANKRD20A4P ANKRD20A8P ANKRD22 ANKRD23 ANKRD24 ANKRD26 ANKRD27 ANKRD28 ANKRD30B ANKRD31 ANKRD33B ANKRD34A ANKRD35 ANKRD36 ANKRD36B ANKRD36C ANKRD37 ANKRD39 ANKRD40 ANKRD40CL ANKRD42 ANKRD44 ANKRD46 ANKRD49
ANKRD50 ANKRD52 ANKRD53 ANKRD54 ANKRD55 ANKRD6 ANKRD62 ANKRD63 ANKRD65 ANKRD7 ANKRD9 ANKS1A ANKS1B ANKS3 ANKS4B ANKS6 ANKUB1 ANKZF1 ANLN ANO1 ANO10 ANO3 ANO4 ANO6 ANO7
ANO8 ANOS1 ANP32A ANP32B ANP32E ANPEP ANTKMT ANTXR1 ANTXR2 ANTXRL ANXA11 ANXA2 ANXA2R ANXA3 ANXA4 ANXA5 ANXA6 ANXA7 ANXA8 ANXA9 AOAH AOPEP AP1AR AP1B1 AP1G1
AP1G2 AP1M1 AP1M2 AP1S1 AP1S2 AP1S3 AP2A1 AP2A2 AP2B1 AP2M1 AP2S1 AP3B1 AP3B2 AP3D1 AP3M1 AP3M2 AP3S1 AP3S2 AP4B1 AP4E1 AP4M1 AP4S1 AP5B1 AP5M1 AP5S1
AP5Z1 APAF1 APBA1 APBA2 APBA3 APBB1 APBB1IP APBB2 APBB3 APC APC2 APCDD1L APEH APEX1 APEX2 APH1A APH1B API5 APIP APLF APLP1 APLP2 APMAP APOA2 APOA5
APOB APOBEC3B APOBEC3G APOBEC3H APOBR APOC2 APOC3 APOC4 APOD APOE APOH APOL1 APOL2 APOL3 APOL6 APOLD1 APOM APOO APP APPBP2 APPL1 APPL2 APRT APTX AQP1
AQP11 AQP12A AQP4 AQP6 AQP7 AQR AR ARAF ARAP1 ARAP2 ARB2A ARC ARCN1 AREG AREL1 ARF1 ARF3 ARF4 ARF5 ARF6 ARFGAP1 ARFGAP2 ARFGAP3 ARFGEF1 ARFGEF2
ARFGEF3 ARFIP1 ARFIP2 ARFRP1 ARG2 ARGLU1 ARHGAP1 ARHGAP10 ARHGAP11A ARHGAP11B ARHGAP12 ARHGAP15 ARHGAP17 ARHGAP18 ARHGAP19 ARHGAP21 ARHGAP22 ARHGAP23 ARHGAP24 ARHGAP25 ARHGAP26 ARHGAP27 ARHGAP28 ARHGAP29 ARHGAP30
ARHGAP32 ARHGAP33 ARHGAP35 ARHGAP4 ARHGAP40 ARHGAP42 ARHGAP44 ARHGAP45 ARHGAP5 ARHGAP6 ARHGAP8 ARHGAP9 ARHGDIA ARHGDIB ARHGEF1 ARHGEF10 ARHGEF11 ARHGEF12 ARHGEF15 ARHGEF16 ARHGEF17 ARHGEF18 ARHGEF19 ARHGEF2 ARHGEF25
ARHGEF28 ARHGEF3 ARHGEF33 ARHGEF37 ARHGEF39 ARHGEF40 ARHGEF6 ARHGEF7 ARHGEF9 ARID1A ARID1B ARID2 ARID3A ARID3B ARID4A ARID4B ARID5A ARID5B ARIH1 ARIH2 ARIH2OS ARK2C ARK2N ARL1 ARL10
ARL11 ARL13B ARL14EP ARL15 ARL16 ARL17A ARL2 ARL2-SNX15 ARL2BP ARL3 ARL4A ARL4C ARL4D ARL5A ARL5B ARL6 ARL6IP1 ARL6IP4 ARL6IP5 ARL6IP6 ARL8A ARL8B ARMC1 ARMC10 ARMC2
ARMC3 ARMC5 ARMC6 ARMC7 ARMC8 ARMC9 ARMCX1 ARMCX4 ARMCX5 ARMCX6 ARMH1 ARMH2 ARMH3 ARMH4 ARNT ARNT2 ARPC1A ARPC1B ARPC2 ARPC3 ARPC4 ARPC4-TTLL3 ARPC5 ARPC5L ARPIN
ARPIN-AP3S2 ARPP19 ARPP21 ARRB1 ARRB2 ARRDC1 ARRDC2 ARRDC3 ARRDC4 ARSA ARSB ARSD ARSF ARSG ARSI ARSJ ARSK ARSL ART3 ART4 ART5 ARTN ARV1 ARVCF ARX
AS3MT ASAH1 ASAH2B ASAP1 ASAP2 ASAP3 ASB1 ASB13 ASB16 ASB2 ASB3 ASB4 ASB6 ASB7 ASB8 ASB9 ASCC1 ASCC2 ASCC3 ASCL1 ASDURF ASF1A ASF1B ASGR1 ASGR2
ASH1L ASH2L ASIC1 ASIC3 ASIC4 ASL ASMTL ASNS ASNSD1 ASPA ASPDH ASPH ASPHD1 ASPHD2 ASPM ASPNAT ASPSCR1 ASRGL1 ASS1 ASTE1 ASTN1 ASTN2 ASXL1 ASXL2 ASXL3
ASZ1 ATAD1 ATAD2 ATAD2B ATAD3A ATAD3B ATAD5 ATAT1 ATE1 ATF1 ATF2 ATF3 ATF4 ATF5 ATF6 ATF6B ATF7 ATF7-NPFF ATF7IP ATF7IP2 ATG10 ATG101 ATG12 ATG13 ATG14
ATG16L1 ATG16L2 ATG2A ATG3 ATG4A ATG4B ATG4C ATG4D ATG5 ATG7 ATG9A ATG9B ATIC ATL1 ATL2 ATL3 ATM ATMIN ATN1 ATOH7 ATOH8 ATOSA ATOSB ATOX1 ATP10A
ATP10B ATP10D ATP11A ATP11B ATP11C ATP12A ATP13A1 ATP13A2 ATP13A3 ATP13A4 ATP13A5 ATP1A1 ATP1A4 ATP1B1 ATP1B3 ATP23 ATP2A1 ATP2A2 ATP2A3 ATP2B1 ATP2B2 ATP2B4 ATP2C1 ATP2C2 ATP4A
ATP5F1A ATP5F1B ATP5F1C ATP5F1D ATP5F1E ATP5IF1 ATP5MC1 ATP5MC2 ATP5MC3 ATP5ME ATP5MF ATP5MF-PTCD1 ATP5MG ATP5MJ ATP5MK ATP5PB ATP5PD ATP5PF ATP5PO ATP6AP1 ATP6AP1L ATP6AP2 ATP6V0A1 ATP6V0A2 ATP6V0A4
ATP6V0B ATP6V0C ATP6V0D1 ATP6V0D2 ATP6V0E1 ATP6V0E2 ATP6V1A ATP6V1B1 ATP6V1B2 ATP6V1C1 ATP6V1C2 ATP6V1D ATP6V1E1 ATP6V1E2 ATP6V1F ATP6V1G1 ATP6V1G2 ATP6V1G2-DDX39B ATP6V1H ATP7A ATP7B ATP8A1 ATP8B1 ATP8B2 ATP8B3
ATP9A ATP9B ATPAF1 ATPAF2 ATPSCKMT ATR ATRAID ATRIP ATRN ATRX ATXN1 ATXN10 ATXN1L ATXN2 ATXN2L ATXN3 ATXN7 ATXN7L1 ATXN7L2 ATXN7L3 ATXN7L3B AUH AUNIP AUP1 AURKA
AURKAIP1 AURKB AUTS2 AVIL AVL9 AVPI1 AVPR1B AVPR2 AXDND1 AXIN1 AXIN2 AXL AZGP1 AZI2 AZIN1 AZIN2 B2M B3GALNT1 B3GALNT2 B3GALT4 B3GALT6 B3GAT1 B3GAT3 B3GLCT B3GNT2
B3GNT3 B3GNT4 B3GNT5 B3GNT7 B4GALNT1 B4GALNT2 B4GALNT3 B4GALT1 B4GALT2 B4GALT3 B4GALT4 B4GALT5 B4GALT6 B4GALT7 B4GAT1 B9D1 B9D2 BAALC BABAM1 BABAM2 BACE1 BACE2 BACH1 BACH2 BAD
BAG1 BAG2 BAG3 BAG4 BAG5 BAG6 BAHCC1 BAHD1 BAIAP2 BAIAP2L1 BAIAP3 BAK1 BAMBI BANF1 BANK1 BANP BAP1 BAP18 BARD1 BARHL1 BARX1 BARX2 BASP1 BATF BATF2
BATF3 BAX BAZ1A BAZ1B BAZ2A BAZ2B BBC3 BBIP1 BBLN BBOF1 BBOX1 BBS1 BBS10 BBS12 BBS2 BBS4 BBS5 BBS7 BBS9 BBX BCAM BCAN BCAP29 BCAP31 BCAR1
BCAR3 BCAS1 BCAS2 BCAS3 BCAS4 BCAT1 BCAT2 BCCIP BCDIN3D BCHE BCKDHA BCKDHB BCKDK BCL10 BCL11A BCL11B BCL2 BCL2A1 BCL2L1 BCL2L11 BCL2L12 BCL2L13 BCL2L14 BCL2L2 BCL3
BCL6 BCL6B BCL7B BCL7C BCL9 BCL9L BCLAF1 BCO2 BCOR BCORL1 BCR BCS1L BDH1 BDH2 BDKRB2 BDNF BDP1 BEAN1 BECN1 BEND3 BEND6 BEND7 BEST1 BEST3 BET1
BET1L BEX2 BEX4 BEX5 BFAR BFSP1 BFSP2 BHLHA15 BHLHE23 BHLHE40 BHLHE41 BICD1 BICD2 BICDL1 BICRA BICRAL BIK BIN1 BIN3 BIRC2 BIRC3 BIRC5 BIRC6 BIRC7 BIVM
BKGD BLCAP BLK BLM BLNK BLOC1S1 BLOC1S2 BLOC1S3 BLOC1S4 BLOC1S5 BLOC1S5-TXNDC5 BLOC1S6 BLTP1 BLTP2 BLTP3A BLVRA BLVRB BLZF1 BMAL1 BMAL2 BMERB1 BMF BMI1 BMP1 BMP2K
BMP4 BMP6 BMP7 BMP8A BMP8B BMPER BMPR1A BMPR1B BMPR2 BMS1 BNC1 BNC2 BNIP1 BNIP2 BNIP3 BNIP3L BNIP5 BOC BOD1 BOD1L1 BOK BOLA1 BOLA2 BOLA3 BOP1
BORA BORCS5 BORCS6 BORCS7 BORCS7-ASMT BORCS8 BPGM BPHL BPI BPIFB2 BPNT1 BPNT2 BPTF BRAF BRAP BRAT1 BRCA1 BRCA2 BRCC3 BRD10 BRD2 BRD3 BRD3OS BRD4 BRD7
BRD8 BRD9 BRF1 BRF2 BRI3 BRI3BP BRICD5 BRINP2 BRINP3 BRIP1 BRIX1 BRK1 BRME1 BRMS1 BRMS1L BROX BRPF1 BRSK1 BRSK2 BRWD1 BRWD3 BSCL2 BSDC1 BSG BSN
BST2 BSX BTAF1 BTBD1 BTBD10 BTBD18 BTBD19 BTBD2 BTBD3 BTBD6 BTBD7 BTBD8 BTBD9 BTC BTD BTF3 BTF3L4 BTG1 BTG2 BTG3 BTK BTLA BTN2A1 BTN2A2 BTN3A1
BTN3A2 BTN3A3 BTNL9 BTRC BUB1 BUB1B BUB3 BUD13 BUD23 BUD31 BYSL BZW1 BZW2 C10orf120 C10orf143 C10orf53 C10orf55 C10orf67 C10orf90 C11orf24 C11orf52 C11orf65 C11orf68 C11orf71 C11orf91
C11orf97 C11orf98 C12orf42 C12orf43 C12orf57 C12orf60 C12orf76 C13orf46 C14orf119 C14orf132 C14orf180 C14orf93 C15orf40 C15orf61 C15orf62 C16orf46 C16orf86 C16orf89 C16orf95 C17orf100 C17orf107 C17orf58 C17orf67 C17orf75 C18orf21
C18orf32 C18orf54 C18orf63 C19orf12 C19orf25 C19orf33 C19orf38 C19orf44 C19orf47 C19orf48P C19orf53 C19orf73 C19orf81 C1D C1GALT1 C1GALT1C1 C1GALT1C1L C1orf105 C1orf116 C1orf122 C1orf159 C1orf167 C1orf174 C1orf185 C1orf198
C1orf21 C1orf210 C1orf216 C1orf232 C1orf35 C1orf50 C1orf52 C1orf53 C1orf56 C1orf74 C1QBP C1QL1 C1QL4 C1QTNF1 C1QTNF2 C1QTNF3 C1QTNF6 C1RL C1S C2 C20orf141 C20orf203 C20orf204 C20orf96 C21orf58
C21orf91 C22orf23 C22orf39 C22orf46P C2CD2 C2CD2L C2CD3 C2CD4A C2CD5 C2orf15 C2orf42 C2orf66 C2orf68 C2orf69 C2orf72 C2orf76 C2orf81 C2orf92 C3 C3AR1 C3orf18 C3orf38 C3orf49 C3orf52 C3orf62
C3orf80 C3orf85 C3orf86P C4BPB C4orf33 C4orf36 C4orf46 C4orf50 C5AR1 C5orf15 C5orf22 C5orf24 C5orf34 C5orf47 C5orf52 C5orf58 C5orf63 C6orf118 C6orf120 C6orf132 C6orf136 C6orf47 C6orf52 C6orf58 C6orf62
C6orf89 C7orf25 C7orf57 C8A C8G C8orf33 C8orf34 C8orf44 C8orf48 C8orf58 C8orf76 C8orf82 C8orf88 C9 C9orf40 C9orf43 C9orf72 C9orf78 C9orf85 CA11 CA12 CA13 CA14 CA2 CA3
CA5A CA5B CA6 CA8 CA9 CAAP1 CAB39 CAB39L CABCOCO1 CABIN1 CABLES1 CABLES2 CABP1 CABP4 CABYR CACFD1 CACHD1 CACNA1A CACNA1D CACNA1E CACNA1G CACNA1S CACNA2D1 CACNA2D4 CACNB1
CACNB2 CACNB3 CACNB4 CACNG2 CACNG5 CACNG7 CACNG8 CACTIN CACUL1 CACYBP CAD CADM1 CADM2 CADM4 CADPS CADPS2 CAGE1 CALB1 CALB2 CALCOCO1 CALCOCO2 CALD1 CALHM5 CALHM6 CALM1
CALM2 CALM3 CALML4 CALR CALR3 CALU CAMK1 CAMK1D CAMK2B CAMK2D CAMK2G CAMK2N1 CAMK2N2 CAMK4 CAMKK1 CAMKK2 CAMKMT CAMLG CAMP CAMSAP1 CAMSAP2 CAMTA1 CAMTA2 CAND1 CAND2
CANT1 CANX CAP1 CAP2 CAPG CAPN1 CAPN10 CAPN12 CAPN14 CAPN15 CAPN2 CAPN5 CAPN7 CAPN8 CAPN9 CAPNS1 CAPRIN1 CAPRIN2 CAPS CAPS2 CAPSL CAPZA1 CAPZA2 CAPZB CARD10
CARD14 CARD18 CARD19 CARD8 CARD9 CARF CARHSP1 CARINH CARM1 CARMIL1 CARMIL2 CARMIL3 CARNMT1 CARS1 CARS2 CASC3 CASD1 CASK CASKIN1 CASKIN2 CASP1 CASP10 CASP2 CASP3 CASP4
CASP5 CASP6 CASP7 CASP8 CASP9 CAST CASTOR1 CASTOR3P CASZ1 CAT CATSPERD CATSPERE CATSPERG CATSPERQ CATSPERT CAV1 CAV2 CBFA2T2 CBFA2T3 CBFB CBL CBLB CBLC CBLL1 CBLN2
CBLN3 CBR1 CBR4 CBS CBX1 CBX2 CBX3 CBX4 CBX5 CBX6 CBX7 CBX8 CBY1 CC2D1A CC2D1B CC2D2A CC2D2B CCAR1 CCAR2 CCDC102A CCDC102B CCDC106 CCDC107 CCDC110 CCDC112
CCDC116 CCDC117 CCDC12 CCDC120 CCDC121 CCDC122 CCDC124 CCDC125 CCDC126 CCDC127 CCDC13 CCDC134 CCDC136 CCDC137 CCDC138 CCDC14 CCDC142 CCDC144A CCDC144NL CCDC146 CCDC148 CCDC15 CCDC150 CCDC152 CCDC157
CCDC159 CCDC160 CCDC163 CCDC167 CCDC169 CCDC170 CCDC171 CCDC174 CCDC175 CCDC177 CCDC179 CCDC18 CCDC180 CCDC181 CCDC183 CCDC186 CCDC191 CCDC192 CCDC194 CCDC196 CCDC22 CCDC24 CCDC25 CCDC28A CCDC28A-AS1
CCDC28B CCDC3 CCDC30 CCDC32 CCDC33 CCDC34 CCDC38 CCDC39 CCDC40 CCDC42 CCDC43 CCDC47 CCDC51 CCDC57 CCDC59 CCDC6 CCDC61 CCDC62 CCDC63 CCDC66 CCDC68 CCDC69 CCDC7 CCDC71 CCDC71L
CCDC77 CCDC78 CCDC82 CCDC83 CCDC85A CCDC85B CCDC85C CCDC86 CCDC87 CCDC88A CCDC88B CCDC88C CCDC9 CCDC90B CCDC91 CCDC92 CCDC93 CCDC97 CCDC9B CCHCR1 CCL1 CCL15 CCL15-CCL14 CCL16 CCL17
CCL2 CCL20 CCL22 CCL25 CCL27 CCL28 CCL3 CCL3L1 CCL4 CCL4L1 CCL5 CCM2 CCM2L CCN1 CCN2 CCN3 CCN5 CCNA1 CCNA2 CCNB1 CCNB1IP1 CCNB2 CCNB3 CCNC CCND1
CCND2 CCND3 CCNDBP1 CCNE1 CCNE2 CCNF CCNG1 CCNG2 CCNH CCNI CCNI2 CCNJ CCNJL CCNK CCNL1 CCNL2 CCNO CCNP CCNQ CCNT1 CCNT2 CCNY CCNYL1 CCP110 CCPG1
CCR1 CCR10 CCR5 CCR6 CCR7 CCR8 CCR9 CCRL2 CCS CCSAP CCSER1 CCSER2 CCT2 CCT3 CCT4 CCT5 CCT6A CCT6B CCT7 CCT8 CCZ1 CCZ1B CD101 CD109 CD151
CD160 CD163L1 CD164 CD164L2 CD180 CD19 CD1D CD22 CD226 CD24 CD244 CD247 CD248 CD27 CD274 CD276 CD28 CD2AP CD2BP2 CD300A CD300H CD300LG CD302 CD320 CD33
CD34 CD37 CD38 CD3D CD3E CD3G CD40 CD44 CD46 CD47 CD48 CD53 CD55 CD58 CD59 CD6 CD63 CD68 CD69 CD70 CD72 CD74 CD79A CD79B CD80
CD81 CD82 CD83 CD84 CD86 CD8A CD99 CD99L2 CDADC1 CDC123 CDC14A CDC14B CDC16 CDC20 CDC23 CDC25A CDC25B CDC25C CDC26 CDC27 CDC34 CDC37 CDC37L1 CDC40 CDC42
CDC42BPA CDC42BPB CDC42BPG CDC42EP1 CDC42EP2 CDC42EP3 CDC42EP4 CDC42EP5 CDC42SE1 CDC42SE2 CDC45 CDC50A CDC50B CDC5L CDC6 CDC7 CDC73 CDCA2 CDCA3 CDCA4 CDCA5 CDCA7 CDCA7L CDCA8 CDCP1
CDH1 CDH10 CDH11 CDH15 CDH17 CDH18 CDH19 CDH2 CDH20 CDH22 CDH23 CDH24 CDH26 CDH3 CDHR2 CDHR3 CDIN1 CDIP1 CDIPT CDK1 CDK10 CDK11A CDK11B CDK12 CDK13
CDK14 CDK16 CDK17 CDK18 CDK19 CDK2 CDK20 CDK2AP1 CDK2AP2 CDK3 CDK4 CDK5 CDK5R1 CDK5R2 CDK5RAP1 CDK5RAP2 CDK5RAP3 CDK6 CDK7 CDK8 CDK9 CDKAL1 CDKL1 CDKL2 CDKL3
CDKL4 CDKL5 CDKN1A CDKN1B CDKN1C CDKN2A CDKN2AIP CDKN2B CDKN2C CDKN2D CDKN3 CDNF CDO1 CDON CDPF1 CDR2 CDR2L CDRT15L2 CDS1 CDS2 CDT1 CDV3 CDYL CEACAM1 CEACAM19
CEACAM21 CEACAM6 CEACAM7 CEBPA CEBPB CEBPE CEBPG CEBPZ CEBPZOS CECR2 CELF1 CELF2 CELF3 CELF6 CELSR1 CELSR3 CEMIP CEMIP2 CEMP1 CENATAC CENPA CENPB CENPBD1P CENPC CENPE
CENPF CENPH CENPI CENPK CENPL CENPM CENPN CENPO CENPP CENPQ CENPS CENPS-CORT CENPT CENPU CENPV CENPVL3 CENPW CENPX CEP104 CEP112 CEP120 CEP126 CEP128 CEP131 CEP135
CEP15 CEP152 CEP162 CEP164 CEP170 CEP170B CEP19 CEP192 CEP20 CEP250 CEP290 CEP295 CEP295NL CEP350 CEP41 CEP43 CEP44 CEP55 CEP57 CEP57L1 CEP63 CEP68 CEP70 CEP72 CEP76
CEP78 CEP83 CEP85 CEP85L CEP89 CEP95 CEP97 CEPT1 CERCAM CERK CERKL CERS2 CERS4 CERS5 CERS6 CERT1 CES2 CES3 CES4A CETN2 CETN3 CETP CFAP119 CFAP126 CFAP144
CFAP184 CFAP20 CFAP206 CFAP20DC CFAP210 CFAP221 CFAP251 CFAP263 CFAP276 CFAP298 CFAP298-TCP10L CFAP299 CFAP300 CFAP36 CFAP410 CFAP418 CFAP43 CFAP44 CFAP45 CFAP46 CFAP47 CFAP52 CFAP53 CFAP54 CFAP57
CFAP58 CFAP61 CFAP65 CFAP68 CFAP69 CFAP70 CFAP73 CFAP74 CFAP91 CFAP92 CFAP95 CFAP96 CFAP97 CFAP97D2 CFAP99 CFB CFDP1 CFHR4 CFI CFL1 CFL2 CFLAR CFP CGB1 CGB2
CGB7 CGGBP1 CGN CGREF1 CGRRF1 CHAC1 CHAC2 CHADL CHAF1A CHAF1B CHAMP1 CHCHD1 CHCHD2 CHCHD3 CHCHD4 CHCHD5 CHCHD6 CHCHD7 CHCT1 CHD1 CHD1L CHD2 CHD3 CHD4 CHD6
CHD7 CHD8 CHD9 CHDH CHEK1 CHEK2 CHERP CHFR CHGA CHI3L1 CHI3L2 CHIC1 CHIC2 CHID1 CHIT1 CHKA CHKB CHKB-CPT1B CHL1 CHLSN CHM CHML CHMP1A CHMP1B CHMP2A
CHMP2B CHMP3 CHMP4A CHMP4B CHMP4C CHMP5 CHMP6 CHMP7 CHN1 CHN2 CHODL CHORDC1 CHP1 CHPF CHPF2 CHPT1 CHRAC1 CHRDL1 CHRM1 CHRM3 CHRNA1 CHRNA3 CHRNA4 CHRNA5 CHRNA6
CHRNA7 CHRNB1 CHRNE CHST10 CHST11 CHST12 CHST13 CHST15 CHST3 CHST6 CHST7 CHST8 CHSY1 CHSY3 CHTF18 CHTF8 CHTOP CHUK CHURC1 CHURC1-FNTB CIAO1 CIAO2A CIAO2B CIAO3 CIAPIN1
CIART CIB1 CIB2 CIB4 CIBAR1 CIC CIDEB CIDEC CIITA CILK1 CILP CILP2 CIMAP1B CIMAP1C CIMAP2 CIMAP3 CIMIP1 CIMIP2C CIMIP5 CIMIP6 CINP CIP2A CIPC CIRBP CIROZ
CIRSR CISD1 CISD2 CISD3 CISH CIT CITED1 CITED2 CITED4 CIZ1 CKAP2 CKAP2L CKAP4 CKAP5 CKB CKLF CKLF-CMTM1 CKS1B CKS2 CLASP1 CLASP2 CLASRP CLBA1 CLCC1 CLCF1
CLCN2 CLCN3 CLCN4 CLCN5 CLCN6 CLCN7 CLDN1 CLDN11 CLDN12 CLDN14 CLDN15 CLDN16 CLDN23 CLDN3 CLDN4 CLDN5 CLDN6 CLDN7 CLDN8 CLDND1 CLEC16A CLEC17A CLEC19A CLEC2D CLEC4A
CLEC7A CLECL1 CLGN CLHC1 CLIC1 CLIC2 CLIC4 CLIC5 CLINT1 CLIP1 CLIP2 CLIP3 CLIP4 CLK1 CLK2 CLK3 CLK4 CLN3 CLN5 CLN6 CLN8 CLNS1A CLOCK CLP1 CLPB
CLPP CLPSL1 CLPSL2 CLPTM1 CLPTM1L CLPX CLSPN CLSTN1 CLSTN3 CLTA CLTB CLTC CLU CLUH CLUL1 CLVS1 CLYBL CMAS CMBL CMC1 CMC2 CMC4 CMIP CMKLR2 CMPK1
CMPK2 CMSS1 CMTM3 CMTM4 CMTM5 CMTM7 CMTM8 CMTR1 CMTR2 CNBD2 CNBP CNDP2 CNEP1R1 CNGA1 CNGA4 CNGB1 CNIH1 CNIH2 CNIH3 CNIH4 CNKSR1 CNKSR3 CNN3 CNNM2 CNNM3
CNNM4 CNOT1 CNOT10 CNOT11 CNOT12 CNOT2 CNOT3 CNOT4 CNOT6 CNOT6L CNOT7 CNOT8 CNOT9 CNP CNPPD1 CNPY2 CNPY3 CNPY4 CNR1 CNR2 CNRIP1 CNST CNTD1 CNTLN CNTN1
CNTN2 CNTN4 CNTN5 CNTNAP1 CNTNAP2 CNTNAP3B CNTRL CNTROB COA1 COA3 COA4 COA5 COA6 COA7 COA8 COASY COBL COBLL1 COCH COG1 COG2 COG3 COG4 COG5 COG6
COG7 COG8 COIL COL11A1 COL12A1 COL14A1 COL16A1 COL18A1 COL19A1 COL1A1 COL20A1 COL21A1 COL26A1 COL27A1 COL28A1 COL4A2 COL4A3 COL4A4 COL5A1 COL5A3 COL6A1 COL6A2 COL7A1 COL8A1 COL9A1
COL9A2 COL9A3 COLEC11 COLGALT1 COMMD1 COMMD10 COMMD2 COMMD3 COMMD3-BMI1 COMMD4 COMMD5 COMMD6 COMMD7 COMMD8 COMMD9 COMP COMT COMTD1 COP1 COPA COPB1 COPB2 COPE COPG1 COPG2
COPS2 COPS3 COPS4 COPS5 COPS6 COPS7A COPS7B COPS8 COPS9 COPZ1 COPZ2 COQ10A COQ10B COQ2 COQ3 COQ4 COQ5 COQ6 COQ7 COQ8A COQ8B COQ9 CORIN CORO1A CORO1C
CORO2A CORO2B CORO6 CORO7 CORO7-PAM16 COTL1 COX10 COX11 COX14 COX15 COX16 COX17 COX18 COX19 COX20 COX4I1 COX4I2 COX5A COX5B COX6A1 COX6B1 COX6B2 COX6C COX7A2 COX7A2L
COX7B COX7C COX8A COX8C COXFA4 COXFA4L3 CP CPA2 CPA4 CPA5 CPAMD8 CPAP CPB1 CPB2 CPD CPE CPEB1 CPEB2 CPEB3 CPEB4 CPED1 CPLANE1 CPLANE2 CPLX1 CPLX2
CPM CPNE1 CPNE2 CPNE3 CPNE4 CPNE5 CPNE8 CPOX CPPED1 CPQ CPS1 CPSF1 CPSF2 CPSF3 CPSF4 CPSF4L CPSF6 CPSF7 CPT1B CPT2 CPTP CPVL CR1 CR1L CR2
CRABP2 CRACD CRACDL CRACR2B CRADD CRAMP1 CRAT CRB3 CRBN CRCP CREB1 CREB3 CREB3L1 CREB3L2 CREB3L3 CREB3L4 CREB5 CREBBP CREBL2 CREBRF CREBZF CREG1 CRELD1 CRELD2 CREM
CRHR1 CRIM1 CRIP1 CRIP2 CRIPAK CRIPT CRIPTO CRISPLD1 CRISPLD2 CRK CRKL CRLF1 CRLF2 CRLF3 CRLS1 CRMP1 CRNKL1 CROCC CROT CRPPA CRTAM CRTAP CRTC1 CRTC2 CRY1
CRY2 CRYAB CRYBB2 CRYBG1 CRYBG2 CRYBG3 CRYGC CRYGS CRYL1 CRYM CRYZ CRYZL1 CS CSAD CSAG1 CSDE1 CSE1L CSF1R CSF2RB CSF3R CSGALNACT2 CSH2 CSHL1 CSK CSKMT
CSMD3 CSNK1A1 CSNK1D CSNK1E CSNK1G1 CSNK1G2 CSNK1G3 CSNK2A1 CSNK2A2 CSNK2B CSPG5 CSPP1 CSRNP1 CSRNP2 CSRNP3 CSRP1 CSRP2 CST5 CST7 CST9 CST9L CSTB CSTF1 CSTF2 CSTF2T
CSTF3 CSTPP1 CT62 CT83 CTBP1 CTBP2 CTBS CTC1 CTCF CTCFL CTDNEP1 CTDP1 CTDSP1 CTDSP2 CTDSPL2 CTF1 CTH CTHRC1 CTIF CTNNA1 CTNNA2 CTNNA3 CTNNAL1 CTNNB1 CTNNBIP1
CTNNBL1 CTNND1 CTNND2 CTNS CTPS1 CTPS2 CTR9 CTRB1 CTRB2 CTSA CTSB CTSC CTSD CTSH CTSV CTSZ CTTN CTTNBP2 CTTNBP2NL CTU1 CTU2 CTXND2 CUEDC1 CUEDC2 CUL1
CUL2 CUL3 CUL4A CUL4B CUL5 CUL7 CUL9 CUTA CUTC CUX1 CUX2 CWC15 CWC22 CWC25 CWC27 CWF19L1 CWF19L2 CWH43 CX3CL1 CXADR CXCL11 CXCL12 CXCL16 CXCL17 CXCL2
CXCL3 CXCL6 CXCR3 CXCR4 CXCR5 CXorf38 CXorf58 CXXC1 CXXC4 CXXC5 CYB561 CYB561A3 CYB561D1 CYB561D2 CYB5A CYB5B CYB5D1 CYB5D2 CYB5R1 CYB5R2 CYB5R3 CYB5R4 CYB5R5 CYBA CYBC1
CYBRD1 CYC1 CYCS CYFIP1 CYFIP2 CYGB CYLD CYP19A1 CYP1B1 CYP20A1 CYP21A2 CYP24A1 CYP26A1 CYP26B1 CYP27A1 CYP2D6 CYP2E1 CYP2J2 CYP2R1 CYP2S1 CYP2U1 CYP2W1 CYP39A1 CYP3A5 CYP3A7
CYP46A1 CYP4B1 CYP4F11 CYP4F12 CYP4F22 CYP4F3 CYP4V2 CYP51A1 CYREN CYRIA CYRIB CYS1 CYSLTR1 CYSRT1 CYSTM1 CYTH1 CYTH2 CYTH3 CYTIP CYYR1 CZIB D2HGDH DAAM1 DAB1 DAB2
DAB2IP DACT3 DAD1 DAG1 DAGLA DAGLB DALRD3 DAND5 DAO DAOA DAP DAP3 DAPK1 DAPK2 DAPK3 DAPL1 DAPP1 DARS1 DARS2 DAXX DAZAP1 DAZAP2 DBF4 DBF4B DBI
DBN1 DBNDD1 DBNDD2 DBNL DBP DBR1 DBT DCAF1 DCAF11 DCAF12 DCAF13 DCAF15 DCAF16 DCAF17 DCAF4 DCAF5 DCAF6 DCAF7 DCAF8 DCAKD DCBLD1 DCBLD2 DCDC2 DCDC2C DCHS2
DCK DCLK2 DCLK3 DCLRE1A DCLRE1B DCLRE1C DCP1A DCP1B DCP2 DCPH1 DCTD DCTN1 DCTN2 DCTN3 DCTN4 DCTN5 DCTN6 DCTPP1 DCUN1D2 DCUN1D3 DCUN1D4 DCUN1D5 DCXR DDA1 DDAH1
DDAH2 DDB1 DDB2 DDC DDHD2 DDI2 DDIAS DDIT3 DDIT4 DDN DDO DDOST DDR1 DDR2 DDRGK1 DDX1 DDX10 DDX11 DDX17 DDX18 DDX19A DDX19B DDX21 DDX23 DDX24
DDX25 DDX27 DDX28 DDX31 DDX39A DDX39B DDX3X DDX3Y DDX41 DDX42 DDX43 DDX46 DDX47 DDX49 DDX5 DDX50 DDX51 DDX52 DDX53 DDX54 DDX55 DDX56 DDX59 DDX6 DDX60L
DEAF1 DECR1 DECR2 DEDD DEDD2 DEF6 DEF8 DEFB124 DEGS1 DEGS2 DEK DELE1 DEMA1 DENND10 DENND11 DENND1A DENND1B DENND1C DENND2A DENND2B DENND2C DENND2D DENND3 DENND4A DENND4B
DENND4C DENND5A DENND6A DENND6B DENR DEPDC1 DEPDC1B DEPDC4 DEPDC5 DEPDC7 DEPP1 DEPTOR DERA DERL1 DERL2 DERL3 DERPC DESI1 DESI2 DET1 DEUP1 DEXI DFFA DFFB DGAT1
DGAT2 DGAT2L6 DGCR2 DGCR6L DGCR8 DGKA DGKB DGKD DGKE DGKG DGKH DGKI DGKQ DGKZ DGLUCY DGUOK DHCR24 DHCR7 DHDDS DHDH DHFR DHFR2 DHH DHODH DHPS
DHRS1 DHRS11 DHRS12 DHRS13 DHRS4 DHRS4L2 DHRS7 DHTKD1 DHX15 DHX16 DHX29 DHX30 DHX32 DHX33 DHX34 DHX35 DHX36 DHX37 DHX38 DHX40 DHX57 DHX58 DHX8 DHX9 DIABLO
DIAPH1 DIAPH2 DIAPH3 DICER1 DIDO1 DIMT1 DIO1 DIO2 DIP2A DIP2B DIP2C DIPK1A DIPK1B DIPK2A DIPK2B DIRAS2 DIS3 DIS3L DIS3L2 DISC1 DISP1 DISP2 DISP3 DIXDC1 DKC1
DKFZp434P228 DKK1 DKKL1 DLAT DLC1 DLD DLEC1 DLEU1 DLG1 DLG2 DLG3 DLG4 DLG5 DLGAP1 DLGAP4 DLGAP5 DLK1 DLK2 DLL1 DLL3 DLL4 DLST DLX1 DLX2 DLX3
DLX6 DMAC2 DMAC2L DMAP1 DMC1 DMD DMGDH DMKN DMPK DMRT1 DMRT2 DMRT3 DMRTA2 DMTF1 DMTN DMWD DMXL1 DMXL2 DNA2 DNAAF1 DNAAF10 DNAAF11 DNAAF19 DNAAF3 DNAAF4
DNAAF5 DNAAF6 DNAAF8 DNAAF9 DNAH10 DNAH11 DNAH12 DNAH14 DNAH17 DNAH2 DNAH3 DNAH6 DNAH7 DNAH9 DNAI1 DNAI2 DNAI3 DNAI4 DNAI7 DNAJA1 DNAJA2 DNAJA3 DNAJB1 DNAJB11 DNAJB12
DNAJB13 DNAJB14 DNAJB2 DNAJB4 DNAJB5 DNAJB6 DNAJB9 DNAJC1 DNAJC10 DNAJC11 DNAJC12 DNAJC13 DNAJC14 DNAJC16 DNAJC17 DNAJC18 DNAJC19 DNAJC2 DNAJC21 DNAJC22 DNAJC24 DNAJC25 DNAJC25-GNG10 DNAJC27 DNAJC28
DNAJC3 DNAJC30 DNAJC4 DNAJC5 DNAJC6 DNAJC7 DNAJC8 DNAL1 DNAL4 DNALI1 DNASE1 DNASE1L1 DNASE1L2 DNASE1L3 DNASE2 DNER DNHD1 DNLZ DNM1 DNM1L DNM2 DNM3 DNMBP DNMT1 DNMT3A
DNMT3B DNPEP DNPH1 DNTTIP1 DNTTIP2 DOC2A DOCK10 DOCK11 DOCK2 DOCK3 DOCK4 DOCK5 DOCK6 DOCK7 DOCK8 DOCK9 DOHH DOK2 DOK3 DOK4 DOK7 DOLK DOLPP1 DONSON DOP1A
DOP1B DORIP1 DOT1L DPAGT1 DPCD DPF1 DPF2 DPF3 DPH1 DPH2 DPH3 DPH5 DPH6 DPH7 DPM1 DPM2 DPM3 DPP10 DPP3 DPP4 DPP6 DPP8 DPP9 DPPA5 DPY19L1
DPY19L2 DPY19L3 DPY19L4 DPY30 DPYD DPYSL2 DPYSL3 DPYSL4 DPYSL5 DQX1 DR1 DRAM1 DRAM2 DRAP1 DRAXIN DRC1 DRC10 DRC12 DRC3 DRC4 DRC8 DRC9 DRG1 DRG2 DROSHA
DSC2 DSC3 DSCAM DSCAML1 DSCC1 DSE DSG2 DSG3 DSN1 DSP DST DSTN DSTYK DTD1 DTD2 DTHD1 DTL DTNA DTNB DTNBP1 DTWD1 DTWD2 DTX1 DTX3 DTX3L
DTX4 DTYMK DUS1L DUS2 DUS3L DUS4L DUSP1 DUSP10 DUSP11 DUSP12 DUSP13B DUSP14 DUSP16 DUSP18 DUSP19 DUSP2 DUSP22 DUSP23 DUSP26 DUSP28 DUSP3 DUSP4 DUSP5 DUSP6 DUSP7
DUSP8 DUSP9 DUT DVL1 DVL2 DVL3 DXO DYDC1 DYDC2 DYM DYNC1H1 DYNC1I1 DYNC1I2 DYNC1LI1 DYNC1LI2 DYNC2H1 DYNC2I1 DYNC2I2 DYNC2LI1 DYNLL1 DYNLRB1 DYNLRB2 DYNLT1 DYNLT2 DYNLT2B
DYNLT3 DYNLT4 DYNLT5 DYRK1A DYRK1B DYRK2 DYRK3 DYRK4 DYSF DZANK1 DZIP1 DZIP3 E2F1 E2F2 E2F3 E2F4 E2F5 E2F6 E2F7 E2F8 E4F1 EAF1 EAF2 EAPP EARS2
EBAG9 EBF1 EBF2 EBF3 EBF4 EBI3 EBNA1BP2 EBP EBPL ECD ECE1 ECE2 ECH1 ECHDC1 ECHDC2 ECHDC3 ECHS1 ECI1 ECI2 ECPAS ECSIT ECT2 ECT2L EDA EDARADD
EDC3 EDC4 EDDM3B EDEM1 EDEM2 EDEM3 EDF1 EDIL3 EDN1 EDN2 EDN3 EDRF1 EEA1 EED EEF1A1 EEF1A2 EEF1AKMT1 EEF1AKMT2 EEF1AKMT3 EEF1AKMT4 EEF1AKMT4-ECE2 EEF1B2 EEF1D EEF1E1 EEF1E1-BLOC1S5
EEF1G EEF2 EEF2K EEF2KMT EEFSEC EEIG1 EEIG2 EEPD1 EFCAB10 EFCAB11 EFCAB12 EFCAB13 EFCAB14 EFCAB5 EFCAB6 EFCAB7 EFEMP1 EFEMP2 EFHB EFHC1 EFHD1 EFHD2 EFL1 EFNA1 EFNA3
EFNA4 EFNA5 EFNB1 EFNB2 EFNB3 EFR3A EFR3B EFTUD2 EGFL7 EGFR EGLN1 EGLN2 EGLN3 EGR1 EGR2 EGR3 EGR4 EHBP1 EHBP1L1 EHD1 EHD2 EHD3 EHD4 EHF EHHADH
